# visceral heterotaxy 11

Organism: Xenopus laevis
Source: Alliance of Genome Resources disease annotations
Evidence codes: IEA electronic annotation

A visceral heterotaxy that is characterized by a failure to generate normal left-right visceral asymmetry during embryogenesis, which can result in heterotaxy syndrome or situs inversus totalis and that has material basis in homozygous or compound heterozygous mutation in the CFAP45 gene on chromosome 1q23.

Associated genes (2):
- cfap45.L (cilia and flagella associated protein 45 L homeolog): implicated via orthology, IEA based on CFAP45 (Hsa)
- cfap45.S (cilia and flagella associated protein 45 S homeolog): implicated via orthology, IEA based on CFAP45 (Hsa)

Identifier: DOID:0051025
Synonyms: autosomal visceral heterotaxy 11 with male infertility; HTX11; Visceral Heterotaxy 11, Autosomal
Parent terms: is a autosomal recessive disease; is a male infertility; is a Visceroatrial Heterotaxy, Autosomal Recessive
